IZ in posteror frontal cortex (motor cortex)
Homo sapiens, Harmonizome dataset Allen Brain Atlas Prenatal Human Brain Tissue Gene Expression Profiles

Set type: tissue
Association: gene-tissue associations by differential expression of gene across tissues
Measurement: gene expression by microarray

High expression (425):
DYNAP, MUC16, LINC00301, PLK3, IPO13, GP5, NYX, ZNF417, CDA, CLCF1, ICOS, SPINK8, CD151, AFAP1L1, NSFP1, C3P1, NINL, ODAM, LIPH, NUMA1, CLEC1B, CD300LD-AS1, RBP2, CHD8, TTTY15,
KHSRP, APLN, MRC2, SLC38A5, PRG2, TIGD1, STK10, TSPAN32, LCE3A, C11orf86, TNRC6C, SFTPB, ADM, SELP, TLNRD1, ZNF841, TOX4, CELSR2, NOP58, VCX3A, SRRM2, LBP, INSYN2B, SASH3, CELA1,
OR10A4, GUSBP11, KIR3DL3, PDCL2, KRTAP17-1, TTTY14, LINC00942, KRT17P5, SFSWAP, DLL4, RBM42, OR5K3, ALPK3, SRARP, TREML1, TRIM63, BAHCC1, S100A5, CTBP2, CD70, SACK1B, LINC01587, FTL, EME2, F2R,
TCOF1, LINC00158, ZNF667, TMEM213, AFP, ROBO4, KLK2, RPS13, SULT1C3, CD200R1, TMPRSS2, ZNF71, FOXD3, DNAL4, RGSL1, MCEMP1, GIMAP1, SDR16C6P, CD19, GCSAM, RHAG, TAGLN, OBSCN, ZSCAN4, ST6GALNAC1,
ZNF598, ERVW-1, GPR18, PRAC1, GRIPAP1, RETNLB, TMIGD1, PRY2, SMA4, MAP4K1, TNF, CNGB3, GATA2, LINC02873, SLAMF7, SLC22A23, LINC02912, CLEC2A, DEFB128, ZNF398, LOC100287728, MUC17, STAT5B, SLC5A3, PCDH12,
RPL12, MFSD2A, ZSCAN21, HRCT1, SCP2D1-AS1, ECM1, NAT16, TCL1B, PRR15L, ARID3C, GGT5, CDH4, TRMT10B, ZNF3, S100Z, TLX1, RASSF3, FER1L6-AS2, PLVAP, LIF, LINC00619, PTCH2, NAIF1, CHRDL1, PCDHGA9,
SLC1A7, ZNF587, OR6Q1, TLX1NB, RBPMS, TMEM181, TNFSF13B, COL20A1, KRTAP9-2, MMP25, ICAM2, MYH11, SACK1A, ADORA2A, RNF187, ZFP3, XAGE2, ELOB, NRIP2, CDH5, FLG2, HCCAT5, LOC648771, TATDN2, PPIL2,
PTGDR2, ECSCR, GDPD3, UNC5A, ENG, F2RL1, STRA6, CC2D1A, ZNF133, FCN1, TAOK1, MAB21L4, SCP2D1, ADGRL4, IZUMO2, LINC00917, LINC00670, DKFZP434F142, DEFB114, STAG3L1, SCGB2B2, ESAM, CNBD2, PRR11, TCF15,
CERCAM, ENPP7, KRABD2, TAS2R9, TMEM109, TFF3, SYCP2L, RPS15, OR10C1, IFNA4, KDM8, CA1, PTPRB, SPATA31H1, HSPA12B, RPS12, VWF, RPS2, NOS1AP, CAVIN3, COL4A1, KCNJ8, FOLR2, GPX5, USE1,
CD68, PEAK1, KCNE4, RPL36, MNDA, LOC100130856, RXFP4, RPL37A, SLC25A44, FLT1, ALX4, TMEM86A, FGR, DENND3, FAM133B, KIAA1614, LOC401805, PARL, SPAG11B, TDRG1, HPSE, FAM13A, FLJ43681, SLC45A4, SKOR1,
ACSL5, CSF2RA, DNM1P46, LOC100131471, RPL32, PIK3AP1, VPS18, ZNF526, PLA2G2D, CBFA2T2, ITLN2, OR8S1, OR10G4, ZG16B, LAPTM5, YBX1, TM4SF1, RCSD1, PDILT, BCL6B, NXT1, AZGP1, RBM28, TMPRSS11F, MS4A12,
VNN1, SPATA31C1, FLJ11292, STATH, ZNF37BP, ZNF462, PCDHB9, PDLIM1, IGDCC3, ADA, CCL4, TPT1-AS1, UTS2, RPS19, CUX2, MEGF6, PF4, RPL13AP5, FLI1, NOBOX, LOC440173, CSPG4, RPL13, SORL1, YWHAG,
MYH9, CLDN5, FZD4, RPL37, SRRM5, RPL29, SCNN1D, CGB2, REG4, OSBPL10, POF1B, PFKFB3, TRAF1, SPPL2C, SLCO2B1, IFNA16, KRTAP10-7, NANOG, LOC100131943, NUTM1, MIA2, ANGPTL4, KLF2, POU5F1, MYOZ2,
PMEPA1, RPL13AP6, TEKT3, ANKFY1, GCG, OR10K1, GRXCR2, DIPK2B, LCE5A, CETP, ZNF260, SYT2, TINAG, CIMIP2C, MYRFL, SPATA31D1, NEK3, VGLL3, EPSTI1, TMEM179, TDRP, GPR107, TGM5, CTNND1, ARHGDIB,
RTKN, HLA-F-AS1, DGCR8, RPL38, SOX7, IL16, MCM3AP-AS1, HBD, STING1, VANGL2, CAMSAP1, IRGM, MAS1, MYH4, SATB2, PCDHB19P, EDN1, NECTIN4, TEX36-AS1, CCL14, TMEM95, ZNF862, OR10P1, ABI3, SERGEF,
FTH1, ACACB, RAD23B, MYORG, RPL18AP3, POSTN, PANX2, SLC2A1, ASMT, LCE1F, IFITM1, FFAR2, AURKC, DNAI2, LGALS9C, HSFX1, RPL23A, HS6ST3, MAGEA2, NUMB, KRT83, CAVIN2, TAS2R30, PAGE2, SLC30A4,
MYL6B, XAB2, ANKRD23, MAU2, RTP3, INTS4P2, RHBDF2, TGIF2LX, LAX1, PRELP, PLEK, RTP5, CD226, SRM, ZNF205, RPL29P2, TUBA1B, KRTAP4-6, GNGT2, ADRB1, GYPA, ZNF433, MFSD2B, IDUA, TREM2

Low expression (252):
WWOX, NBN, NIF3L1, SAXO2, RIC8B, PCED1A, OIP5-AS1, PEX11A, THAP6, ORC3, BRMS1L, PABPC5, ANAPC13, C8orf44, PRMT3, DNAJA2, PCOLCE2, GPATCH11, GGPS1, EXTL2, DNAJB4, TMEM17, ARL6IP1, KLHL33, UTP14C,
LOC554206, PSPH, DENR, DNAJC19, ZMYM6, ARMC10, STAG3L4, SNAPC5, MSANTD2, SEC22C, NR2F6, PSMC2, PCSK7, KLHL42, C8orf48, ZWILCH, CFAP206, TUBE1, MRPL46, GLT8D2, VAMP4, PPID, TIMM23, C11orf40, ARV1,
ERG28, MRPS23, GET1, IFT46, COPS8, TMCO6, NDUFB6, PLA2G12A, ZBTB7C, CTAGE10P, LINC00652, DNAJC13, MTFMT, ABHD10, FOXA1, UFM1, SAR1B, EID1, ZRANB2, LANCL2, LYPLA1, PLPP7, MLYCD, PIH1D2, CDR2,
RNLS, ATP2A3, PIGY, DALRD3, SLC71A1, SLC60A1, RPP38, PDE6D, SEPTIN7P9, ZNF391, ZNF76, ARMC10P1, VMP1, INO80D, ZNF75D, SLC25A26, UBE2W, PPOX, METTL6, PSMD5, OR52W1, SLC9D1, KRT9, OR52R1, NDUFV2,
TMEM14B, PPM1A, NAA20, PIGH, BLZF1, GCK, SCAI, LANCL1, UBE2E1, CAB39, RNF13, MINDY3, GGH, TSEN2, MORF4L1, CHORDC1, FAN1, TWF1, UFL1, MLF1, PSMD10, TMEM231, RXYLT1, CDK10, CNOT9,
COPS2, TM2D1, ATP6V1D, SBDSP1, NPEPPS, CSNK1G3, NAPSB, ZNG1A, GLT8D1, BTD, TMX2, LIN7C, MPHOSPH6, IQCH, RAD21, RND1, ESPNL, NUDT2, CUTC, CROT, UPF2, KCNA3, PODN, KCNS1, TIRAP,
PPP4R3B, STX18, ZCWPW2, PIGX, SNX16, LINC00472, LAMTOR5, PDRG1, AFG1L, PRSS50, ASB8, CMYA5, FNTB, PFN2, BBS4, LRRC34, GCAT, DCDC1, CHMP2B, EIF4E, C1D, DNAH2, SMPD2, ZRANB3, MYO15B,
KLHL9, MTFR1L, MTIF2, YY2, PPAT, GABRA2, TJAP1, SULT1A1, RHBDD3, P4HTM, SLC24A5, BRIX1, LRRC69, C1DP3, FBXO3, NUDT12, MMUT, CACUL1, GYPE, SAMTOR, MTHFS, FBXO4, CHAC2, PIGC, ZNG1F,
TMEM242, SLC25A19, ZFAND6, RNF11, FAM209B, PCSK6, SELENOF, CTSLP6, FAM209A, TFG, NEK1, RWDD3, SYT15, ZNF653, MTERF2, ZNF441, CLPTM1, TCTN1, SLC39A9, PICALM, NEU3, CBY1, COG6, POLR3K, VPS8,
LIG3, ABHD1, SGTB, CENPL, PITHD1, GUCA1A, FBXL22, COMMD5, PSMD2, PAPSS1, LOC100131360, SLC30A9, FFAR3, COMMD8, RAB5IF, WDR48, CACYBP, SENP8, NEK10, SEC24B, NMD3, TRPC7, SLC5A6, MMGT1, GNPNAT1,
MRPL44, POLR2K
